Organism: Mus musculus
Source: miEAA, GO Annotations indirect mature

microRNAs (15):
mmu-let-7b-5p, mmu-miR-122-5p, mmu-miR-124-3p, mmu-miR-149-5p, mmu-miR-24-3p, mmu-miR-26a-5p, mmu-miR-26b-5p, mmu-miR-296-5p, mmu-miR-30e-5p, mmu-miR-340-5p, mmu-miR-466d-5p, mmu-miR-466i-5p, mmu-miR-466k, mmu-miR-466l-5p, mmu-miR-5101

microRNA set: basic amino acid transmembrane transporter activity (GO:0015174)
